Neuron, Superior cervical ganglion
Mus musculus, CellMarker 2.0

Cell Ontology: CL:0000540
Papers: Single-cell transcriptomics identifies Gadd45b as a regulator of herpesvirus-reactivating neurons. EMBO reports 2021 (PMID 34842321)
Tissue: Superior cervical ganglion
Condition: normal

Marker genes (3):
- Ntrk1 (neurotrophic tyrosine kinase, receptor, type 1): experiment (PMID 34842321)
- Prph (peripherin): experiment (PMID 34842321)
- Tubb3 (tubulin, beta 3 class III): experiment (PMID 34842321)
